Disease: ovary adenocarcinoma
Species: Homo sapiens
Database: Alliance of Genome Resources disease annotations
Description: An ovarian carcinoma that derives from epithelial cells of glandular origin.
Identifier: DOID:3713
Synonyms: adenocarcinoma of the ovary; ovarian adenoacanthoma; ovarian adenocarcinoma
Parent terms: is a adenocarcinoma; is a ovarian carcinoma
Child terms with annotated genes: ovary serous adenocarcinoma (2)
Evidence codes: IEP expression pattern

Associated genes (3):
- CYP24A1 (cytochrome P450 family 24 subfamily A member 1): marker, IEP PMID:16180015
- CCND3 (cyclin D3): marker, IEP PMID:17885491
- PRAME (PRAME nuclear receptor transcriptional regulator): marker, IEP PMID:18709641

Further genes annotated to more specific terms (2):
TP53 BSG
